# Trunk_kidney

Organism: Homo sapiens
Source: Enrichr library Jensen TISSUES
Set type: genes or proteins expressed in a tissue or cell type
Resource: http://tissues.jensenlab.org/

Genes (13):
C6 CTSO LEAP2 NCCRP1 RAB33A RAB4B RAB4BP RAB5C RAB9A SLC25A47 SLC33A1 SLC5A12 STT3B
